# rrna catabolic process

Organism: Homo sapiens
Source: Harmonizome dataset GO Biological Process Annotations 2015
Set type: biological process

The chemical reactions and pathways resulting in the breakdown of rRNA, ribosomal RNA, a structural constituent of ribosomes. (Gene Ontology, GO_0016075)

Genes (11):
- DEDD2 (death effector domain containing 2)
- DIS3 (DIS3 exosome endoribonuclease and 3'-5' exoribonuclease)
- DIS3L (DIS3 like exosome 3'-5' exoribonuclease)
- DIS3L2 (DIS3 like 3'-5' exoribonuclease 2)
- DROSHA (drosha ribonuclease III)
- ERN2 (endoplasmic reticulum to nucleus signaling 2)
- EXOSC10 (exosome component 10)
- EXOSC2 (exosome component 2)
- EXOSC3 (exosome component 3)
- EXOSC9 (exosome component 9)
- XRN1 (5'-3' exoribonuclease 1)

Link: http://amigo.geneontology.org/amigo/term/GO:0016075
